# Fleck corneal dystrophy

Organism: Xenopus tropicalis
Source: Alliance of Genome Resources disease annotations
Evidence codes: IEA electronic annotation

A stromal dystrophy that is characterized by numerous tiny, dot-like white flecks scattered in all layers of the corneal stroma and that has material basis in heterozygous mutation in the PIKFYVE gene on chromosome 2q34.

Associated genes (1):
- pikfyve (phosphoinositide kinase, FYVE finger containing): implicated via orthology, IEA based on PIKFYVE (Hsa)

Identifier: DOID:0060448
Synonyms: CFD; FCD; Francois-Neetens corneal dystrophy, speckled or flecked; Francois-Neetens speckled corneal dystrophy; PIKFYVE-RELATED CONDITION
Parent terms: is a stromal dystrophy
